# PPP2CB

Organism: Homo sapiens
Source: Harmonizome dataset Pathway Commons Protein-Protein Interactions
Set type: interacting protein
Association: protein-protein associations from low-throughput or high-throughput protein-protein interaction data
Measurement: association by data aggregation

protein phosphatase 2, catalytic subunit, beta isozyme. This gene encodes the phosphatase 2A catalytic subunit. Protein phosphatase 2A is one of the four major Ser/Thr phosphatases, and it is implicated in the negative control of cell growth and division. It consists of a common heteromeric core enzyme, which is composed of a catalytic subunit and a constant regulatory subunit, that associates with a variety of regulatory subunits. This gene encodes a beta isoform of the catalytic subunit. [provided by RefSeq, Mar 2010] (NCBI Entrez Gene Database, 5516)

Genes (1075):
AARS1 AARSD1 ABCD1 ABHD12 ACACA ACACB ACLY ACOT8 ACP5 ACSL3 ACTB ACTBL2 ACTG1 ACTG2 ACTL6A ACTN1 ACTN2 ACTN3 ACTN4 ADARB1 ADK ADNP AFG3L2 AGGF1 AGPAT5
AHCY AHDC1 AIFM1 AIMP1 AKT1 AKT2 AKT3 ALAD ALB ALDH18A1 ALDH1L2 ALDH2 ALG1 ALYREF AMBRA1 ANKLE2 ANXA2 AP1B1 AP2B1 AP3B1 APC APEH ARB2A ARCN1 ARHGAP4
ARHGEF2 ARHGEF7 ARL2 ARL8A ASB5 ASPH ATAD1 ATAD3A ATAD3C ATG7 ATL3 ATP1A1 ATP1A2 ATP1A3 ATP1A4 ATP1B3 ATP2A1 ATP2A2 ATP2A3 ATP2B1 ATP2B2 ATP2B3 ATP2B4 ATP4A ATP5F1A
ATP5F1B ATP5F1C ATP5F1D ATP5MF ATP5MG ATP5MK ATP5PB ATP5PD ATP5PF ATP5PO ATP6V1A ATP6V1B2 ATP6V1H ATXN10 ATXN2L AUP1 AURKB AXIN1 AXIN2 BABAM2 BAG2 BAG6 BAX BCAP31 BCL7A
BSG BUB3 BZW1 BZW2 C1QBP C22orf39 C3 CAD CALM1 CAMK2D CAND1 CANX CAP1 CAPN2 CAPZA1 CAPZB CARD9 CARS1 CAT CBX1 CBX3 CBX5 CCDC124 CCDC47 CCDC85C
CCNA1 CCNB1 CCNB2 CCNE1 CCT2 CCT3 CCT4 CCT5 CCT6A CCT7 CCT8 CDC37 CDC42 CDCA4 CDCA8 CDIPT CDK1 CDK16 CDK17 CDK18 CDK2 CEP43 CEPT1 CHAF1A CHAF1B
CHAMP1 CHCHD3 CHCHD6 CHI3L1 CHP1 CILK1 CIZ1 CKAP4 CLGN CLPB CLPP CLPX CLTA CLTC CNOT10 CNOT11 CNOT3 COLGALT1 COPA COPB1 COPB2 COPE COPG1 COPG2 CORO7
COX17 COX4I1 COX5A COX6C COXFA4 CPSF1 CPSF6 CPT1A CPT2 CREB3L2 CSDE1 CSE1L CSNK2A2 CSNK2B CSTF3 CTNNAL1 CTNNB1 CTPS1 CTPS2 CTTNBP2 CTTNBP2NL CUL4A CUL4B CYB5B CYB5R3
CYFIP1 CYFIP2 CYRIA CYRIB DAD1 DARS1 DAZAP1 DCAF7 DCD DCTN2 DDB1 DDOST DDX1 DDX17 DDX21 DDX3X DDX6 DEFA1 DHCR24 DHCR7 DHRS7 DHRS7B DHX15 DHX30 DHX9
DLST DMAP1 DNAJA1 DNAJA2 DNAJA4 DNAJB2 DNAJB6 DNAJB8 DNAJC10 DNAJC11 DNAJC7 DNAJC9 DNM1 DNM1L DNM2 DNM3 DOCK7 DOCK8 DPM1 DPYSL2 DSG1 DSN1 DSP DYNC1H1 DYNC1I2
DYNC1LI1 DYNC1LI2 DYNC2I1 DYNC2I2 DYNLL1 DYNLL2 DYNLRB1 DYNLT2B ECH1 ECPAS EEF1A1 EEF1A2 EEF1B2 EEF1D EEF1G EEF2 EFTUD2 EGFR EHMT1 EHMT2 EIF2S1 EIF3A EIF3B EIF3C EIF3D
EIF3E EIF3F EIF3G EIF3H EIF3I EIF3K EIF3L EIF4A1 EIF4A2 EIF4G1 EIF4G3 EIF6 ELAC2 ELAVL1 ELMO2 ELOB ELOC EMD EML3 EPHX1 EPRS1 ERBB2 ERGIC3 ERLIN1 ERLIN2
ERRFI1 ESPL1 ESYT1 ESYT2 EXOC5 FAF2 FAM162A FAM186B FANCD2 FANCI FAR1 FASN FBXO30 FBXO38 FDFT1 FECH FGFR1OP2 FHL1 FKBP8 FOXM1 FOXO3 FRAT1 FRAT2 GAD1 GALK1
GAPDH GARS1 GART GCN1 GFPT1 GFPT2 GH1 GID8 GIGYF1 GLCCI1 GMPS GNA12 GNA13 GNAI2 GNAI3 GNAL GNAO1 GNAS GNAT3 GNB1 GNB2 GNB3 GNB4 GNL3 GOLGA2
GOPC GPHN GRB2 GRIN1 GRIN2B GRIN3A GRK2 GRK3 GRPEL1 GSTA1 GTF3C3 GTF3C5 H1-4 HACD3 HADHA HADHB HARS1 HAT1 HCFC1 HCFC2 HDAC2 HDAC5 HEATR3 HK3 HLA-B
HM13 HMMR HNRNPA2B1 HNRNPD HNRNPDL HNRNPF HNRNPH1 HNRNPH2 HNRNPK HNRNPL HNRNPM HNRNPR HNRNPU HSD17B12 HSP90AA1 HSP90AA2P HSP90AA4P HSP90AB1 HSP90AB2P HSP90AB4P HSP90B1 HSPA1B HSPA5 HSPA6 HSPA8
HSPA9 HSPBP1 HSPD1 IARS1 IDH1 IDH2 IER5 IFFO2 IGBP1 IKBIP IKBKB IKBKE IKBKG ILKAP IMMT IMPDH2 INCENP INTS1 INTS3 INTS5 INTS6 IPO5 IPO7 IPO8 IPO9
IQGAP1 IRAK1 IRS4 ITGA4 ITGB2 JUN JUP KANK1 KANK2 KARS1 KCTD12 KCTD20 KDELR2 KDM1A KHSRP KIF5A KIF5B KIF5C KLC1 KNSTRN KPNA2 KPNA3 KPNA4 KPNB1 KRT1
KRT10 KRT14 KRT16 KRT2 KRT31 KRT32 KRT33B KRT5 KRT6A KRT6B KRT78 KRT81 KRT85 KRT9 KRTCAP2 KSR1 KTN1 LAMP1 LANCL1 LARP4B LARS1 LCMT1 LCP1 LETM1 LGALS3BP
LIMD1 LMAN1 LMAN2 LPCAT1 LPCAT2 LRFN4 LRIF1 LRPPRC LRRC8C LSM12 LTF LYPLAL1 M6PR MAD2L1 MAGED2 MAIP1 MAK MAP7 MAP7D3 MAPK1 MAPK3 MAPK7 MAPK8 MAPK9 MAPT
MARK4 MARS1 MASTL MATR3 MAU2 MCC MCCC1 MCCC2 MCM2 MCM4 MCM5 MCM6 MGST1 MID1 MIS12 MKI67 MKNK1 MLF2 MLLT11 MLXIPL MMS19 MOB4 MOGS MORC3 MPDZ
MPO MRPL12 MRPS27 MSH2 MTA2 MTCL2 MTPAP MTR MTREX MYBBP1A MYH10 MYH9 MYL11 MYL6 MYO18A MYO1E MYO1F MYO9A NAP1L1 NARF NCAPG NCK1 NCK2 NCKAP1L NCSTN
NDUFA13 NDUFA5 NDUFA8 NDUFAF3 NDUFAF4 NDUFS1 NDUFS3 NDUFS7 NEK9 NFU1 NIBAN1 NIF3L1 NIPBL NIPSNAP1 NME2 NOMO1 NOMO3 NONO NOP10 NOP2 NOTCH1 NRDC NSF NSL1 NSRP1
NSUN2 NTPCR NUCLEOLIN NUFIP2 NUP188 NUP205 OGDH OGDHL OGT OLA1 OPLAH OSBPL3 OSBPL8 OTULINL PABPC1 PABPC3 PABPC4 PACS1 PAICS PALS1 PARP1 PC PCBP1 PCBP2 PCCA
PCCB PCMT1 PCNA PCYOX1 PDCD10 PDCD6IP PDHA1 PDHB PDIA4 PDIA6 PDPK1 PFDN2 PFDN5 PFDN6 PFKFB1 PFKL PFKP PGRMC1 PGRMC2 PHB1 PHB2 PHGDH PIGR PIP PKDREJ
PKP2 PLAA PLIN3 PLOD1 PLS1 PLS3 PLXNA3 PMF1 PNKD PNMA1 PNMA2 POGZ POLA1 POLD1 POLDIP2 POLR2H PPA2 PPFIA1 PPME1 PPP1CA PPP1CB PPP1CC PPP1R1B PPP2CA PPP2R1A
PPP2R1B PPP2R2A PPP2R2B PPP2R2D PPP2R3C PPP2R5A PPP2R5C PPP2R5D PPP2R5E PPP4C PPP5C PPP6C PPT1 PRDX1 PRDX3 PRDX4 PRKACA PRKACB PRKAG1 PRKAR2A PRKCB PRKCD PRKCI PRKDC PRMT1
PRMT5 PROSER2 PRPF40A PRR14 PRR14L PRR4 PRSS1 PSD4 PSMA1 PSMA2 PSMA3 PSMA4 PSMA5 PSMA6 PSMA7 PSMA8 PSMB1 PSMB10 PSMB2 PSMB3 PSMB4 PSMB5 PSMB6 PSMB7 PSMB8
PSMB9 PSMC1 PSMC2 PSMC3 PSMC4 PSMC5 PSMC6 PSMD1 PSMD10 PSMD11 PSMD12 PSMD13 PSMD14 PSMD2 PSMD3 PSMD4 PSMD5 PSMD6 PSMD7 PSMD8 PSMD9 PSME1 PSME2 PSME3 PSME4
PSMF1 PTK2B PTMA PTPN11 PTPN13 PTRH2 QARS R3HCC1 RAB10 RAB11A RAB14 RAB1B RAB21 RAB5C RAB6A RAB7A RAD23A RAF1 RAN RANBP1 RANBP9 RARS1 RB1 RBBP4 RBBP7
RBL1 RBL2 RBM25 RBM7 RBMXL1 RCN1 RCN2 RCOR1 RCOR3 RECQL RECQL4 RELA RFT1 RLF RNF41 RNH1 RNPEP RPL11 RPL12 RPL13 RPL14 RPL15 RPL17 RPL18 RPL19
RPL21 RPL22 RPL23 RPL23A RPL24 RPL26 RPL26L1 RPL27 RPL29 RPL3 RPL30 RPL35 RPL36 RPL4 RPL5 RPL6 RPL7 RPL7A RPL8 RPLP0 RPLP1 RPLP2 RPN1 RPN2 RPS11
RPS14 RPS2 RPS23 RPS27 RPS27L RPS28 RPS3A RPS4X RPS6 RPS6KA1 RPS6KA2 RPS6KA3 RPS6KB1 RPS8 RPSA RRM1 RSL1D1 RUVBL1 RUVBL2 S100A14 S100A16 S100A7 S100A8 S100A9 SACK1D
SACM1L SART3 SCAI SCAMP3 SCCPDH SCFD2 SCO2 SCYL1 SDF4 SDHA SEC22B SEC23B SEC61A1 SEC61B SEC63 SENP7 SERBP1 SERPINB8 SERPINH1 SERTAD4 SET SF3A1 SFXN1 SFXN3 SGO1
SGO2 SGPL1 SH3BP1 SHCBP1 SIK2 SIKE1 SKA1 SKA2 SKA3 SKP1 SLC16A1 SLC1A5 SLC25A1 SLC25A10 SLC25A11 SLC25A12 SLC25A13 SLC25A18 SLC25A24 SLC25A3 SLC25A4 SLC25A5 SLC25A6 SLC37A4 SLC39A7
SLC3A2 SLC7A5 SLIRP SLMAP SMARCA2 SMARCA4 SMARCB1 SMC4 SNAI2 SNRPF SNX27 SPAG5 SPRY2 SPTBN4 SPTLC1 SQOR SRC SRPRA SRPRB SRSF2 SSR1 SSR3 SSR4 ST13 STAG2
STAT2 STAT3 STIP1 STK24 STK25 STOML2 STRIP1 STRIP2 STRN STRN3 STRN4 STUB1 STXBP2 SUGP2 SUMO2 SUMO3 SUN2 SURF4 SUV39H1 SUV39H2 SUZ12 SV2A SYNCRIP SYNGR1 SYNJ2BP
TAB1 TAB2 TAGLN2 TAOK1 TARS1 TARS2 TCP1 TECR TERF1 TFE3 TFRC THEM6 TIMM10 TIMM21 TIMM23 TIMM50 TIPRL TLK1 TLK2 TLX1 TM9SF2 TMED10 TMED2 TMEM109 TMEM205
TMEM33 TMPO TMX1 TNFAIP2 TNPO1 TNPO2 TNPO3 TNS2 TOMM22 TOMM70 TP53 TP53BP1 TP63 TP73 TPP1 TRAF6 TRAP1 TRIM28 TRIP13 TRMT61B TRPS1 TTC1 TUBA1B TUBAL3 TUBB
TUBB1 TUBB2A TUBB3 TUBB4A TUBB4B TUBB6 TUBB8 TUBG1 TUFM TXN UBA1 UBA52 UBA7 UBASH3B UBC UBE2C UBE3C UBL4A UBR4 UFL1 UQCRC1 UQCRC2 USP15 USP7 USP9X
UTRN VAMP3 VAPA VAPB VARS1 VAT1 VBP1 VCP VDAC1 VDAC2 VIM VPS35 WASHC5 WDR12 WDR77 WIZ XPO1 XPO4 XPO5 XPO7 XPOT XRCC4 XRCC5 XRCC6 YBX1
YWHAB YWHAE YWHAG YWHAH YWHAQ YWHAZ ZBTB21 ZC3HAV1 ZCCHC8 ZFP1 ZFP28 ZFP82 ZMPSTE24 ZMYM2 ZMYM3 ZMYM4 ZNF195 ZNF227 ZNF264 ZNF274 ZNF280D ZNF302 ZNF324 ZNF324B ZNF45
ZNF460 ZNF462 ZNF483 ZNF518A ZNF552 ZNF566 ZNF568 ZNF569 ZNF585A ZNF585B ZNF609 ZNF620 ZNF625 ZNF649 ZNF688 ZNF689 ZNF724 ZNF747 ZNF764 ZNF773 ZNF775 ZNF8 ZNF829 ZNG1F ZWILCH

Link: http://www.ncbi.nlm.nih.gov/gene/5516
